microvessel
Homo sapiens, Harmonizome dataset GeneRIF Biological Term Annotations

A blood vessel as a capillary, arteriole, or venule of the microcirculatory system. (BRENDA Tissue and Enzyme Source Ontology, BTO_0004395)

Set type: biological term
Association: gene-biological term associations from literature-supported statements describing functions of genes
Measurement: association by literature curation

Genes (87):
- BIRC5 (baculoviral IAP repeat containing 5)
- FGF18 (fibroblast growth factor 18)
- IDO1 (indoleamine 2,3-dioxygenase 1)
- STAT3 (signal transducer and activator of transcription 3)
- GSTM1 (glutathione S-transferase mu 1)
- THBS2 (thrombospondin 2)
- BRCA2 (BRCA2 DNA repair associated)
- AQP1 (aquaporin 1 (Colton blood group))
- ELF1 (E74 like ETS transcription factor 1)
- APP (amyloid beta precursor protein)
- RB1CC1 (RB1 inducible coiled-coil 1)
- ALOX5 (arachidonate 5-lipoxygenase)
- F2R (coagulation factor II thrombin receptor)
- ENG (endoglin)
- HGF (hepatocyte growth factor)
- PLAUR (plasminogen activator, urokinase receptor)
- DKK3 (dickkopf Wnt signaling pathway inhibitor 3)
- EDN1 (endothelin 1)
- HIF1A (hypoxia inducible factor 1 subunit alpha)
- MIR29A (microRNA 29a)
- CXCR4 (C-X-C motif chemokine receptor 4)
- CXCL8 (C-X-C motif chemokine ligand 8)
- PPARD (peroxisome proliferator activated receptor delta)
- INS (insulin)
- CXCL12 (C-X-C motif chemokine ligand 12)
- HDGF (heparin binding growth factor)
- VEGFA (vascular endothelial growth factor A)
- MMP9 (matrix metallopeptidase 9)
- TP53 (tumor protein p53)
- ABCB1 (ATP binding cassette subfamily B member 1)
- MAPK8 (mitogen-activated protein kinase 8)
- ABCG2 (ATP binding cassette subfamily G member 2 (JR blood group))
- F2 (coagulation factor II, thrombin)
- MIR126 (microRNA 126)
- VEGFD (vascular endothelial growth factor D)
- GC (GC vitamin D binding protein)
- PECAM1 (platelet and endothelial cell adhesion molecule 1)
- BRCA1 (BRCA1 DNA repair associated)
- ETS1 (ETS proto-oncogene 1, transcription factor)
- NOS2 (nitric oxide synthase 2)
- KIT (KIT proto-oncogene, receptor tyrosine kinase)
- EDNRA (endothelin receptor type A)
- CDKN1A (cyclin dependent kinase inhibitor 1A)
- CHI3L1 (chitinase 3 like 1)
- PTGS2 (prostaglandin-endoperoxide synthase 2)
- EPHA1 (EPH receptor A1)
- TNFRSF11B (TNF receptor superfamily member 11b)
- HORMAD1 (HORMA domain containing 1)
- WT1 (WT1 transcription factor)
- PTTG1 (PTTG1 regulator of sister chromatid separation, securin)
- MIF (macrophage migration inhibitory factor)
- S100A13 (S100 calcium binding protein A13)
- EPOR (erythropoietin receptor)
- IL6 (interleukin 6)
- NME1 (NME/NM23 nucleoside diphosphate kinase 1)
- SLIT2 (slit guidance ligand 2)
- PXN (paxillin)
- MIRLET7B (microRNA let-7b)
- F3 (coagulation factor III, tissue factor)
- THBS1 (thrombospondin 1)
- PTK2B (protein tyrosine kinase 2 beta)
- VEGFC (vascular endothelial growth factor C)
- TNFSF11 (TNF superfamily member 11)
- VTN (vitronectin)
- NRP2 (neuropilin 2)
- ID1 (inhibitor of DNA binding 1)
- ADAMTS1 (ADAM metallopeptidase with thrombospondin type 1 motif 1)
- SERPINB5 (serpin family B member 5)
- MMP1 (matrix metallopeptidase 1)
- MMP2 (matrix metallopeptidase 2)
- BTBD7 (BTB domain containing 7)
- FLT1 (fms related receptor tyrosine kinase 1)
- ANGPT2 (angiopoietin 2)
- RELA (RELA proto-oncogene, NF-kB subunit)
- TYMP (thymidine phosphorylase)
- BRAF (B-Raf proto-oncogene, serine/threonine kinase)
- IGF1 (insulin like growth factor 1)
- ACKR3 (atypical chemokine receptor 3)
- PLAU (plasminogen activator, urokinase)
- CD34 (CD34 molecule)
- EPHA2 (EPH receptor A2)
- EPO (erythropoietin)
- PLAT (plasminogen activator, tissue type)
- BRCA3
- AR (androgen receptor)
- FGF2 (fibroblast growth factor 2)
- KRT20 (keratin 20)
